# Notch receptor processing

Organism: Homo sapiens
Source: miEAA, miRPathDB GO Biological process mature

microRNAs (1):
- hsa-miR-145-5p
